PMC10967382__F5
Homo sapiens, Harmonizome dataset PFOCR Pathway Figure Associations 2024

Altered sphingolipid metabolism and signaling in monocytes and neutrophils during pneumonia (Pathway Figure Optical Character Recognition, )

Study: PMC10967382
Link: https://pfocr.wikipathways.org/figures/PMC10967382__F5.html
Set type: pathway
Association: protein-pathway associations extracted from figures in published literature
Measurement: association by literature curation

Genes (26):
- ACER1 (alkaline ceramidase 1)
- MYD88 (MYD88 innate immune signal transduction adaptor)
- SGMS2 (sphingomyelin synthase 2)
- TLR2 (toll like receptor 2)
- SPTLC1 (serine palmitoyltransferase long chain base subunit 1)
- AKT2 (AKT serine/threonine kinase 2)
- SGMS1 (sphingomyelin synthase 1)
- SMPD1 (sphingomyelin phosphodiesterase 1)
- UGCG (UDP-glucose ceramide glucosyltransferase)
- TLR4 (toll like receptor 4)
- SGPL1 (sphingosine-1-phosphate lyase 1)
- ABCA1 (ATP binding cassette subfamily A member 1)
- SPTLC2 (serine palmitoyltransferase long chain base subunit 2)
- RAF1 (Raf-1 proto-oncogene, serine/threonine kinase)
- SPTLC3 (serine palmitoyltransferase long chain base subunit 3)
- ACER3 (alkaline ceramidase 3)
- SPHK1 (sphingosine kinase 1)
- SPNS2 (SPNS lysolipid transporter 2, sphingosine-1-phosphate)
- TLR1 (toll like receptor 1)
- BCL2 (BCL2 apoptosis regulator)
- NLRP3 (NLR family pyrin domain containing 3)
- AKT3 (AKT serine/threonine kinase 3)
- PC (pyruvate carboxylase)
- ACER2 (alkaline ceramidase 2)
- AKT1 (AKT serine/threonine kinase 1)
- TRAF6 (TNF receptor associated factor 6)
